ZSCAN21 (zinc finger and SCAN domain containing 21)
Homo sapiens, ChEA3 tissue library, lung

Content: genes co-expressed with the factor in samples of this tissue

Co-expressed genes (300):
ALKBH1, RP11-864G5.1, PPP2R5D, DOHH, TPI1, ZUP1, PDRG1, POLH, ZKSCAN4, SLC25A11, NIF3L1, SNRNP40, CPNE1, LMAN2L, SEPTIN7P1, CHCHD3, VIPAS39, CA5BP1, AC008753.3, DVL2, EMC9, KPTN, UBL7, ZNF408, FAM24B,
CDK8, ISL2, NDUFA12, TPI1P2, RP11-326C3.4, DPH2, ZNF691, ZNF71, HPS6, MUL1, NOP56P3, MKRN2, AC069257.6, ZNF569, RBM4, DDX20, CCDC121, POLR3C, ZBED8L, TMCO6, ZNF786, FAM171A2, R3HCC1, RBM34, CTC-487M23.8,
CDCA7, DCP1B, ZNF830, YTHDF2, TSSC4, AKR7A2, SRSF9, USP21, HNRNPC, INTS9, LRFN1, DDX49, C6orf136, RNF25, PIGO, GAPDH, POLR2D, RRP9, AC006987.6, JMJD7, GPATCH3, PIGU, PHF23, CDC23, DUSP5P2,
TOE1, ABHD14A-ACY1, PCGF6, TBCC, MLH1, NUP88, USP39, IRF2BP1, MAD1L1, SRRM3, THUMPD2, ATP5F1B, IL23R, UQCRC1, VCP, FLAD1, YARS1, CENPO, ERI3, REXO4, PPIAP23, KCTD6, TRAIP, RBM14, BCCIP,
HMGN2P30, PPP1CA, POU5F1P5, FANCG, ANGPTL6, CDK2AP2P1, SPATA2L, AC084219.2, TMEM121, ZNF79, PANK4, AL358852.1, RMND1, DRG2, AAAS, GHITM, WDR54, RP11-739N20.3, RPN1, COQ5, TRIM37, ALKBH4, BYSL, RFC5, CTB-147C22.3,
KPNA2, SNRPA, SAPCD2P3, HACL1, CCDC61, SSNA1, PAX2, EPO, NOP2, NME2P1, NUDT2, NOC4L, RP11-729L2.2, CHAC2, CTD-2312P21.1, ACTG1P16, LDHB, COX6A1, EEF1A1P4, HAX1, ELP5, RNF34, ZCCHC4, MRM1, MPG,
PPAN, TACO1, SNAPC2, KRABD2, TPRA1, ATG4D, PPIAP24, MRM3, RP11-322L17.1, CH507-42P11.2, REEP4, SCML2, WRAP53, DIABLO, RP11-852E15.1, IRGC, TRMT10C, ZNF775, WDR25, TRBJ1-4, TWNK, ZNF30, WDCP, MRPL44, RP11-119H12.5,
XRCC6, HOXA11, PCOTH, FIP1L1, EMC8, ORC1, DPM3, CTU2, SLC61A1, LRRC63, AAR2, CENPUP2, CRTC2, RPL23AP16, CCDC51, SARS1, EZH2, KRTAP2-1, CTC-471J1.10, RP11-330L19.2, IMMT, DUTP4, UQCC6, UNC119, MELK,
CBLL1, RP1-131F15.2, POLR2B, AC110754.3, THAP4, RP11-51E20.1, IGKV3OR22-2, MRPS16, PSMD8, CBX1P5, MKRN6P, TYW1, AC115115.4, SLC25A5P9, ANKRD39, TRAJ44, SF3A3, C19orf81, PRIM1, PREP, KLF8P1, TRIM27, GOLGA2P6, RPL6P21, OR4K5,
RANGRF, ZNF574, PSMD1, CST8, CUEDC2, RPP38, TSFM, RNF4, PAXX, MEP1AP4, RP5-964H19.2, CCDC137, AC104843.3, GRHPR, RP11-558F24.2, KIF22, MAD2L2, MED27, SUB1P4, CCT4, ZBTB17, PUS7, LARS2, SLX9, PDSS1,
RP11-529G21.3, KTI12, EFCAB7, RPL29P2, MSH2, DMRTB1, PREB, RPS7P8, ZFR, ERCC6L, CLSPN, NPRL2, C14orf119, ARIH2OS, AC073072.1, ZNF222, MRPL38, BUD13, TROAP, PTRH1, UQCRFS1P1, CTD-2073O6.1, EXOC2, RP11-959F10.5, DENR,
ADPRM, CLPP, ZNF627, PRKRIP1, NRBP1, RP11-561N12.5, SF3B4, CDC34, SLC25A1P1, LNP1, INTS13, NDUFAF7, OXSM, RP3-468K18.5, PPP1R35, TUBB, TARBP2, HROB, RLIG1, MAD2L1BP, COPS3, NRBF2, NT5C3B, SF3B6, CENPM
